Organism: Saccharomyces cerevisiae
Source: TFLink, small-scale evidence

Targets (19):
- ARO9 (aromatic-amino-acid:2-oxoglutarate transaminase): Identification by mass spectrometry [Yeastract]; PMID 23388641, 24170807
- FLO11 (Flo11p): Identification by mass spectrometry [Yeastract]; PMID 23388641, 24170807
- GPG1 (Gpg1p): array technology/partial DNA sequence identification by hybridization,reverse transcription pcr [Yeastract]; PMID 20955010, 24682296, 24170807
- HRK1 (putative serine/threonine protein kinase HRK1): array technology/partial DNA sequence identification by hybridization,quantitative reverse transcription pcr,reverse transcription pcr [Yeastract]; PMID 20955010, 28428821, 24170807
- HSP30 (Hsp30p): array technology/partial DNA sequence identification by hybridization,quantitative reverse transcription pcr [Yeastract]; PMID 20955010, 24170807
- HSP31 (glutathione-independent methylglyoxalase): tag visualisation by enzyme assay [Yeastract]; PMID 27984092, 24170807
- MSN4 (stress-responsive transcriptional activator MSN4): array technology/partial DNA sequence identification by hybridization,quantitative reverse transcription pcr [Yeastract]; PMID 20955010, 24170807
- PDR12 (ATP-binding cassette multidrug transporter PDR12): array technology/partial DNA sequence identification by hybridization,quantitative reverse transcription pcr [Yeastract]; PMID 20955010, 20385592, 30476185, 24170807
- PHM8 (bifunctional nucleotidase/lysophosphatidic acid phosphatase): array technology/partial DNA sequence identification by hybridization,nuclease assay [Yeastract]; PMID 20955010, 11504737, 24170807
- SAP30 (Sap30p): array technology/partial DNA sequence identification by hybridization,reverse transcription pcr [Yeastract]; PMID 20955010, 28428821, 24170807
- SPI1 (Spi1p): array technology/partial DNA sequence identification by hybridization,northern blot,reverse transcription pcr [Yeastract]; PMID 20955010, 16980434, 24682296, 24170807
- SUR2 (sphingosine hydroxylase): array technology/partial DNA sequence identification by hybridization,reverse transcription pcr [Yeastract]; PMID 20955010, 28428821, 24170807
- TDA6 (Tda6p): array technology/partial DNA sequence identification by hybridization,chromatin immunoprecipitation assay,nuclease assay,quantitative reverse transcription pcr,reverse transcription pcr [Yeastract]; PMID 11504737, 20955010, 30476185, 26596574, 24170807
- TOS3 (serine/threonine protein kinase TOS3): array technology/partial DNA sequence identification by hybridization,reverse transcription pcr [Yeastract]; PMID 20955010, 25282639, 24170807
- TPO2 (spermine transporter): array technology/partial DNA sequence identification by hybridization,chromatin immunoprecipitation assay,nuclease assay,quantitative reverse transcription pcr,reverse transcription pcr,tag visualisation by enzyme assay [Yeastract]; PMID 22961896, 28432100, 25282639, 11504737, 28068993, 20385592 and 4 more
- TPO3 (spermine transporter): array technology/partial DNA sequence identification by hybridization,reverse transcription pcr,tag visualisation by enzyme assay [Yeastract]; PMID 22961896, 11504737, 28068993, 20955010, 28428821, 24170807 and 1 more
- YGP1 (Ygp1p): array technology/partial DNA sequence identification by hybridization,nuclease assay,reverse transcription pcr [Yeastract]; PMID 22961896, 25282639, 24682296, 11504737, 28068993, 20955010 and 2 more
- YPC1 (phytoceramidase): array technology/partial DNA sequence identification by hybridization,reverse transcription pcr [Yeastract]; PMID 20955010, 25282639, 24170807
- YRO2 (Yro2p): array technology/partial DNA sequence identification by hybridization,nuclease assay,reverse transcription pcr,tag visualisation by enzyme assay [Yeastract]; PMID 22961896, 28432100, 11504737, 28068993, 20955010, 24170807

Transcription factor: HAA1 (Haa1p)
